Organism: Homo sapiens
Source: ChEA3 tissue library, adipose
Content: genes co-expressed with the factor in samples of this tissue

Co-expressed genes (300):
VPS25, ERI3, DOLPP1, THAP11, VPS37D, SLC61A1, MLF2, COPS7A, SARS2, POMGNT1, DOLK, SLC25A11, PIGU, LYPLA2, TIMM22, CDK5, CLTA, PSMC4, MCRS1, IDH3G, URM1, ABHD14A, PSMD3, SPATA24, RAC3,
IPO13, MRPS18A, CIAPIN1, TAF6L, PPP2R5D, UBL7, CDC34, LSM4, ALDOA, HACL2, BORCS6, MRPL10, MRPL37, DDX49, TOMM40L, TARBP2, PARS2, DDX28, POLD2, ECSIT, RPP25L, SLC25A1, MON1A, STX10, TALDO1,
TBCC, MRPL28, COG4, ADISSP, ATG4D, FPGS, STK32C, ACOT8, NUDT16L1, PDE6D, ABHD8, ZBTB42, TUFM, RPS2P32, ABHD12, VPS72, NFKBIL1, GSS, ZMAT5, SENP3, TIMM17B, COQ9, SLC25A4, COA3, MRPS16,
CYC1, NR2F6, NDUFV1, TSFM, ISOC2, IZUMO4, DGCR6L, ESRRA, ADRM1, COX10, TST, NRL, TIMM13, FAHD1, CCDC51, HMGCL, GAMT, USP5, PSMB5, PEX10, COPZ1, HSD17B10, ASS1, CAMK1, MRPS18B,
APEH, FASTK, UBTD1, SIL1, TMX2, NDUFB11, IMPDH1, MAD2L1BP, SMPD2, B4GAT1, ENDOG, SIRT4, MRM3, BRMS1, PIERCE1, APRT, COMMD5, NECAB3, PUF60, PCYT2, MRPL14, POP7, IFI27L1, CCDC71, RPUSD1,
ARMC6, PRADC1, ATPAF2, C8orf82, MAIP1, ZMYND19, ITPA, MUL1, B3GAT3, PAOX, SURF2, RRP9, CETN2, RP11-573D15.1, UQCC2, DPP3, TMEM177, NT5C, ADCK5, UFSP1, COA4, ATP6V1H, TWF2, SDHB, RTCB,
ANKRD24, SLC39A3, SNAP47, MRPL44, NUDT17, ZBTB22, SLC66A1, OXLD1, CYB561D2, TMEM101, ZNF837, COPE, HPS6, EXOSC4, KPTN, ANO10, EIPR1, ACY1, TMED1, CDPF1, SLC27A4, PEX7, SPR, PHB1, NMT1,
SNTA1, B3GALT6, ALKBH1, TLCD1, IDH3B, AKT1, MICU1, C1orf53, ALAS1, SCAMP3, POMGNT2, PDCD2L, NHLRC1, CCDC85B, VDAC2, SAC3D1, TRAP1, R3HCC1, TIMM8B, SAMD1, PPP2R1A, NDUFS2, SMYD5, DEAF1, ACADS,
BABAM1, KCNK7, TOMM5, METAP1D, SNRPN, ZSWIM3, BSG, CUEDC2, RP1-95L4.4, UQCC4, NOSIP, SHBG, RP5-994D16.12, BNIP1, SELENOO, ELOVL1, CINP, STK16, GCAT, TSEN34, RPUSD2, ZNF672, JMJD4, DNAJA3, ZNF787,
ANKRD13B, RTN4IP1, TIMM44, LRRC20, NFS1, UQCRC1, ATP5F1B, PWWP2B, ISCA2, C1orf50, SPHK2, ENTR1, PYCR3, YIF1B, SLC2A6, DNAJC11, ZNF771, B9D1, PRELID1, OXSM, UQCRFS1, PSMG3, MRPL45, RP11-651P23.4, RCC1L,
LRRC47, MCRIP2, MTFP1, TMEM129, PTDSS2, MRPL9, PTRHD1, NSDHL, FDX2, PGP, NPRL2, SRPRA, YARS2, MPC2, TMEM141, UQCRQ, FRMD8, OAZ1, C1QBP, CCT7, MPDU1, ZNHIT2, NLRX1, EI24, AC007325.4,
PHF23, MRPS34, PHLDA3, TP53I3, EMC8, NUDT8, HMOX2, DVL2, SCAND1, XPNPEP1, NDUFC2, FARS2, RPL26L1, MRPL4, ADPRS, FH, RAB40C, DMAC1, CCDC106, OGFR, MPST, GSTZ1, GUCD1, NCLN, CBX8

Transcription factor: ZNF821 (zinc finger protein 821)
